Organism: Mus musculus (genes given as human orthologs)
Source: Harmonizome dataset MPO Gene-Phenotype Associations
Set type: phenotype
Association: gene-phenotype associations from phenotyping studies of knockout mice
Measurement: association by various assays depending on phenotype

Genes (285):
CHD2, DERL2, PAX9, CRB3, TBXA2R, IL4, PROP1, UNC13A, PDS5A, NR3C1, GPR4, TTL, PPME1, DNAH5, KIT, TGFB2, RAPSN, IFNG, CCR1, TLX3, BRAF, DLX2, TACR1, MTM1, DLG1,
SCN10A, ILF3, CC2D1A, FBLN1, FGF10, DRD2, COL1A1, ZEB1, TBX18, DMRT2, SLC27A4, HCRT, CARD11, MAN1A2, RYR1, GSX2, TSHZ3, LPCAT1, NALCN, FBN1, LTBP4, NDN, FGFR2, SULF2, STK40,
TGFB3, CHRNB2, C5, RIOX2, ATP7A, GIT1, ROR2, CLCA1, MYCBP2, SPRED1, DACH1, KCNN3, DVL3, LPAR2, CYP26B1, ABCA1, ZFAND5, HEY2, TCF15, ACAN, CDKN1C, ITGA9, KLF7, CEBPA, LMNA,
SFTPB, KL, CHRNG, LAMC2, TUBB3, NOS1, PEX5, SCN2A, SLC6A9, DSCAM, SOX6, FBXW8, ATP1A3, FKBP1A, SCN8A, NDUFS4, ELK3, NFIB, TLR4, MAFB, TPH1, KIF5A, AQP5, TCF21, SMPD3,
GRIN1, SOX11, GSC, BDNF, TMEM38B, IL17RB, TUBB2B, ADORA3, C3AR1, ITPA, CDK5, FSTL1, NPSR1, HOXA5, TSLP, HMOX2, DLX5, MYCN, DHCR7, MAPK6, CLEC1B, NOS3, JAG2, PHOX2B, SOX2,
KY, CXCR2, ROBO3, MUC5B, KCNA2, ALDH1A3, CCR2, GRK5, FOXP2, TCOF1, NKX3-2, NTRK2, SOX9, CBY1, SCNN1A, STAT6, MECP2, DBNL, CCR3, OLIG2, FGFRL1, TNFRSF1A, PRKN, DISP1, NDST1,
MSX1, HMGN5, PROX1, SERPINB4, SUCO, THRB, LACTB2, CYLD, SFTPC, SLIT3, EGR2, PKD1, SP7, ACKR3, HSPA5, NABP2, IL5, RUNX3, COL2A1, APOE, GLS, FOXF1, EGFR, BSG, ACHE,
FGFR3, PAX3, VEGFA, ADGRF5, SOX5, NPAS3, TSHZ1, CRHR1, ENG, PTGES3, NGFR, CHST11, CALCB, MYH11, PHOX2A, PTGER2, COX4I2, GJA1, SIX1, CISD2, PRRX1, NEDD4L, FOXG1, HIF1AN, SFN,
PLAGL1, GAD1, HCK, FOXD1, NEU1, SMPD1, PITX3, MYF6, FOXP3, EDNRB, ICAM2, PRDM16, ASCL1, IL10, NCF1, LTB4R, TNNI3, TIMP3, HOXB2, PLA2G4A, ADAM17, GLRA1, MN1, TBX22, GREM1,
ALPL, SIM2, ATOH1, GNAS, HOXB4, SCG5, TPP1, EPAS1, KCNJ2, DGKD, KDM6A, CYP1A2, E2F3, IGHMBP2, TREX1, TRPS1, FGF9, KAT2A, MYD88, PARL, TRPA1, INPPL1, MMUT, PHF14, SSTR4,
DBT, CCR4, RARB, COL5A2, CAV1, NIPAL3, TBX21, IL13RA1, ARID4A, FAS, PDS5B, DNM1L, COL4A1, TNFAIP6, GLI3, FKBP8, IGF2R, FZD3, SLC5A3, ABCA3, DCC, BPNT2, MDFI, LDB3, IL4R,
IL33, TPH2, TLR2, GPHN, PRKCQ, CUL7, ADK, ROR1, MCM2, PEX13

Gene set: abnormal respiratory function
anomaly in any measure of the processes involved in respiration (Mammalian Phenotype Ontology, MP_0002327)
Link: http://www.informatics.jax.org/searches/Phat.cgi?id=MP:0002327
